embryo mesenchyme (part 2 of 2)
Mus musculus, Alliance of Genome Resources curated wild-type expression

Identifier: EMAPA:35961
Parent terms: is a mesenchyme; part of embryo
Child terms with annotated genes: head mesenchyme (882); trunk mesenchyme (2096); genitourinary system mesenchyme (279); tail mesenchyme (608); limb mesenchyme (1554); cartilage condensation (666); mesenchyme derived from neural crest (283); pre-cartilage condensation (351); branchial arch mesenchyme (328); paraxial mesenchyme (1411); alimentary system mesenchyme (832); reproductive system mesenchyme (538); urinary system mesenchyme (1330); integumental system mesenchyme (46); respiratory system mesenchyme (486); sensory organ mesenchyme (396); cardiovascular system mesenchyme (48); tendon primordium (11)
Aspect: anatomical structure
Further genes annotated only to more specific terms: 3845

Genes expressed here, continued:
- Itgav: (TS23, RNA in situ) PMID:21267068
- Itgb5: (TS17, RNA in situ) PMID:11936189; (TS15, RNA in situ) PMID:11936189
- Itpr1: (TS17, RNA in situ) PMID:9986730
- Kank1: (TS23, RNA in situ) PMID:21267068
- Kcna5: (TS23, RNA in situ) PMID:21267068
- Kcna6: (TS23, RNA in situ) PMID:21267068
- Kcne3: (TS23, RNA in situ) PMID:21267068
- Kcnq1: (TS20, RT-PCR) PMID:9799609
- Kdelr3: (TS23, RNA in situ) PMID:21267068
- Kdr (kinase insert domain protein receptor): (TS12, knock-in reporter) PMID:23639725; (TS11, RNA in situ) PMID:8573716; 1 more
- Kifap3: (TS23, RNA in situ) PMID:21267068
- Kit (Kit proto-oncogene receptor tyrosine kinase): (TS16, RNA in situ) PMID:1713863
- Klf13: (TS17, immunohistochemistry) PMID:17053787
- Klf16: (TS12, RNA in situ) PMID:11744383; (TS16, RNA in situ) PMID:11744383
- Klf6: (TS20, RNA in situ) PMID:11472850
- Krit1: (TS17, RNA in situ) PMID:12204286; (TS20, RNA in situ) PMID:12204286; 1 more
- Krtap11-1: (TS22, RNA in situ) PMID:12466854
- Lama1: (TS20, RNA in situ) PMID:8359228
- Lamb1: (TS20, RNA in situ) PMID:8359228
- Lamc1: (TS20, RNA in situ) PMID:8359228
- Lbx1: (TS16, RNA in situ) PMID:10653966
- Lef1: (TS15, immunohistochemistry) PMID:20006729; (TS17, immunohistochemistry) PMID:20006729
- Lepr: (TS24, RNA in situ) PMID:10711499; (TS22, RNA in situ) PMID:10711499; 1 more
- Lgals1: (TS23, RNA in situ) PMID:21267068
- Lgals9 (lectin, galactose binding, soluble 9): (TS23, RNA in situ) PMID:21267068
- Lgr5: (TS19, RNA in situ) PMID:9920770
- Lhfpl6: (TS23, RNA in situ) PMID:21267068
- Limk1: (TS12, RNA in situ) PMID:8541208
- Lin28a (lin-28 homolog A): (TS15, immunohistochemistry) PMID:14643679
- Lingo3: (TS15, RNA in situ) PMID:18297755
- Lipg: (TS17, RNA in situ) PMID:15576837
- Lmna: (TS25, immunohistochemistry) PMID:2680424; (TS21, immunohistochemistry) PMID:2680424; 6 more
- Lmo2: (TS12, RNA in situ) PMID:10631184; (TS11, RNA in situ) PMID:10631184
- Lpl: (TS23, RNA in situ) PMID:21267068
- Lrp1: (TS23, RNA in situ) PMID:21267068
- Lrrn2: (TS23, RNA in situ) PMID:21267068
- Lss: (TS22, RNA in situ) PMID:12466854
- Ltn1: (TS22, RNA in situ) PMID:12466854
- Lum: (TS15, RNA in situ) PMID:9606218
- Ly6c1 (lymphocyte antigen 6 family member C1): (TS23, RNA in situ) PMID:21267068
- Lypd9: (TS23, RNA in situ) PMID:21267068
- Lyve1: (TS23, RNA in situ) PMID:21267068; (TS22, immunohistochemistry) PMID:18430230; 1 more
- Lyz1: (TS23, RNA in situ) PMID:21267068
- Mab21l2: (TS15, RNA in situ)
- Maged1: (TS23, RNA in situ) PMID:21267068
- Matn2: (TS23, RNA in situ) PMID:21267068
- Mbp: (TS23, RNA in situ) PMID:21267068
- Mcm2: (TS23, RNA in situ) PMID:21267068
- Mcm3ap (minichromosome maintenance complex component 3 associated protein): (TS22, RNA in situ) PMID:12466854
- Mcm5: (TS23, RNA in situ) PMID:21267068
- Mdk: (TS23, RNA in situ) PMID:21267068
- Memo1: (TS22, RNA in situ) PMID:12466854
- Mesp1: (TS12, knock-in reporter) PMID:10393122
- Mest: (TS15, RNA in situ) PMID:9502736
- Met: (TS17, RNA in situ) PMID:10653966
- Mfap2: (TS21, RNA in situ) PMID:8262979; (TS24, RNA in situ) PMID:8262979; 1 more
- Mir126a: (TS23, RNA in situ) PMID:21267068
- Mir199a-1: (TS23, RNA in situ) PMID:21267068
- Mir199a-2: (TS23, RNA in situ) PMID:21267068
- Mir199b: (TS23, RNA in situ) PMID:21267068
- Mir19a: (TS23, RNA in situ) PMID:21267068
- Mki67: (TS17, immunohistochemistry) PMID:17631058; (TS20, immunohistochemistry) PMID:17631058
- Mknk2: (TS24, RNA in situ) PMID:15226823
- Mkx: (TS20, RNA in situ) PMID:16824806
- Mmp2 (matrix metallopeptidase 2): (TS24, RNA in situ) PMID:7669731
- Mmp9: (TS23, RNA in situ) PMID:8563023
- Mmrn1: (TS23, RNA in situ) PMID:21267068
- Morc3: (TS22, RNA in situ) PMID:12466854
- Mrc2: (TS23, RNA in situ) PMID:21267068
- Ms4a7: (TS23, RNA in situ) PMID:21267068
- Msmo1: (TS23, RNA in situ) PMID:21267068
- Msn: (TS23, RNA in situ) PMID:21267068
- Msr1: (TS17, immunohistochemistry) PMID:15580571; (TS15, immunohistochemistry) PMID:15580571
- Msto1: (TS23, RNA in situ) PMID:21267068
- Msx1: (TS13, knock-in reporter) PMID:9256350; (TS12, knock-in reporter) PMID:9256350; 2 more
- mt-Co3: (TS24, RNA in situ) PMID:15226823
- Mthfd1l: (TS17, RNA in situ) PMID:23267094
- Mtrr: (TS15, knock-in reporter) PMID:17369066
- Myadm: (TS23, RNA in situ) PMID:21267068
- Myh10: (TS23, RNA in situ) PMID:21267068
- Myh6: (TS12, RT-PCR) PMID:9389458
- Myod1: (TS19, RNA in situ) PMID:2552320
- Myog (myogenin): (TS19, RNA in situ) PMID:2552320
- Nav1: (TS23, RNA in situ) PMID:15797708
- Nde1: (TS23, RNA in situ) PMID:21267068
- Ndrg1: (TS23, RNA in situ) PMID:21267068
- Ndufv3: (TS22, RNA in situ) PMID:12466854
- Nedd4: (TS23, RNA in situ) PMID:21267068
- Neo1: (TS19, RNA in situ) PMID:9441666
- Nf2: (TS14, immunohistochemistry) PMID:8930405
- Nfia: (TS17, RNA in situ) PMID:9056636
- Nfib: (TS22, RNA in situ) PMID:9056636
- Nfic: (TS17, RNA in situ) PMID:9056636; (TS23, RNA in situ) PMID:21267068; 1 more
- Nfix: (TS22, RNA in situ) PMID:9056636
- Nid1: (TS25, immunohistochemistry) PMID:12243745; (TS21, immunohistochemistry) PMID:12243745; 1 more
- Nid2: (TS20, RNA in situ) PMID:12243745; (TS25, immunohistochemistry) PMID:12243745; 2 more
- Ninj1: (TS23, RNA in situ) PMID:21267068
- Nip7: (TS23, RNA in situ) PMID:21267068
- Nkx2-5: (TS12, RT-PCR) PMID:9389458
- Nkx3-2: (TS15, RNA in situ) PMID:15329346; (TS17, RNA in situ) PMID:15329346
- Nnat: (TS12, RNA in situ) PMID:14613977; (TS23, RNA in situ) PMID:21267068
- Nodal: (TS13, knock-in reporter) PMID:11311163
- Notch1: (TS12, RNA in situ) PMID:1425352; (TS13, RNA in situ) PMID:1425352
- Notch2: (TS23, RNA in situ) PMID:21267068
- Npr1: (TS23, RNA in situ) PMID:21267068
- Npr3 (natriuretic peptide receptor 3): (TS23, RNA in situ) PMID:21267068
- Nr2f2: (TS15, RNA in situ) PMID:11784028
- Nr5a1: (TS19, RNA in situ) PMID:10706291
- Nrarp: (TS23, RNA in situ) PMID:21267068
- Nrg3: (TS18, RNA in situ) PMID:17960183
- Nrip3: (TS23, RNA in situ) PMID:21267068
- Nrp1: (TS21, RNA in situ) PMID:18489001; (TS22, RNA in situ) PMID:18489001
- Nt5e: (TS23, RNA in situ) PMID:21267068
- Ntm: (TS23, RNA in situ) PMID:21267068
- Ntn1: (TS19, RNA in situ) PMID:12351186
- Ntn3: (TS17, RNA in situ) PMID:10381568; (TS17, RNA in situ) PMID:10366627; 4 more
- Nup43: (TS23, RNA in situ) PMID:21267068
- Nxn: (TS23, RNA in situ) PMID:21267068
- Odr4: (TS23, RNA in situ) PMID:21267068
- Ofcc1 (orofacial cleft 1 candidate 1): (TS22, RNA in situ) PMID:19766735
- Ogn: (TS23, RNA in situ) PMID:21267068
- Olfml2b: (TS23, RNA in situ) PMID:21267068
- Or52e19b: (TS13, immunohistochemistry) PMID:26116001
- Osbpl3: (TS23, RNA in situ) PMID:21267068
- Osr1: (TS16, RNA in situ) PMID:25903664; (TS15, RNA in situ) PMID:25903664
- Otulinl: (TS23, RNA in situ) PMID:21267068
- Otx2: (TS15, RNA in situ) PMID:9374391
- Pak3: (TS24, RNA in situ) PMID:15226823
- Parvg (parvin, gamma): (TS23, RNA in situ) PMID:21267068
- Pax1: (TS21, RNA in situ) PMID:8565855
- Pax2: (TS15, immunohistochemistry) PMID:10864462
- Pax3: (TS19, RNA in situ) PMID:9486530; (TS15, immunohistochemistry) PMID:20006729; 3 more
- Pax7: (TS20, RNA in situ) PMID:1982921
- Paxbp1: (TS22, RNA in situ) PMID:12466854
- Pbx1 (pre B cell leukemia homeobox 1): (TS21, immunohistochemistry) PMID:11566859; (TS15, immunohistochemistry) PMID:18849531
- Pcdh7: (TS23, RNA in situ) PMID:21267068
- Pcdhb4: (TS23, RNA in situ) PMID:21267068
- Pcdhga9: (TS23, RNA in situ) PMID:21267068
- Pcolce: (TS23, RNA in situ) PMID:12393877; (TS21, RNA in situ) PMID:12393877; 1 more
- Pde3a: (TS23, RNA in situ) PMID:21267068
- Pde9a: (TS23, RNA in situ) PMID:21267068
- Pdgfc: (TS20, RNA in situ) PMID:10960785
- Pdgfra: (TS23, RNA in situ) PMID:1322269; (TS12, RNA in situ) PMID:1292572; 6 more
- Pdgfrb: (TS24, RNA in situ) PMID:8018985; (TS15, RNA in situ) PMID:8018985
- Pecam1: (TS23, RNA in situ) PMID:21267068; (TS11, immunohistochemistry) PMID:9137078
- Peg3: (TS15, RNA in situ) PMID:9502736
- Pf4: (TS23, RNA in situ) PMID:21267068
- Pgam2: (TS23, RNA in situ) PMID:21267068
- Phactr2: (TS23, RNA in situ) PMID:21267068
- Phlda2: (TS15, RNA in situ) PMID:12141432
- Pif1: (TS23, RNA in situ) PMID:21267068
- Pimreg: (TS23, RNA in situ) PMID:21267068
- Pitx2: (TS15, knock-in reporter) PMID:17166778; (TS17, knock-in reporter) PMID:17166778; 2 more
- Pkd1: (TS19, RNA in situ) PMID:10781953
- Pkd2: (TS19, RNA in situ) PMID:10781953
- Pkdcc: (TS13, RNA in situ) PMID:19097194; (TS12, RNA in situ) PMID:19097194; 1 more
- Pknox1: (TS22, RNA in situ) PMID:12466854
- Plpp3: (TS13, knock-in reporter) PMID:19123136; (TS18, knock-in reporter) PMID:19123136; 2 more
- Pnpo: (TS23, RNA in situ) PMID:21267068
- Pofut2: (TS22, RNA in situ) PMID:12466854
- Postn: (TS21, RNA in situ) PMID:12799472; (TS17, RNA in situ) PMID:11335131; 1 more
- Pou5f1: (TS11, immunohistochemistry) PMID:18213575
- Ppp1r13b: (TS22, knock-in reporter) PMID:18304521
- Ppp1r16b: (TS23, RNA in situ) PMID:21267068
- Prcp: (TS23, RNA in situ) PMID:21267068
- Prdm10: (TS13, immunohistochemistry) PMID:20132732
- Prickle1: (TS14, RNA in situ) PMID:14516664; (TS17, RNA in situ) PMID:14516664
- Prickle2: (TS12, RNA in situ) PMID:17937400
- Prnd (prion like protein doppel): (TS23, RNA in situ) PMID:21267068
- Prokr1 (prokineticin receptor 1): (TS23, RNA in situ) PMID:21267068
- Prox1: (TS20, immunohistochemistry) PMID:18430230; (TS23, RNA in situ) PMID:21267068; 1 more
- Prrx1: (TS22, RNA in situ) PMID:34092116; (TS20, RNA in situ) PMID:1383943; 1 more
- Psmg1: (TS22, RNA in situ) PMID:12466854
- Ptgfrn: (TS23, RNA in situ) PMID:21267068
- Ptma: (TS13, RNA in situ) PMID:7851522
- Ptov1: (TS24, RNA in situ) PMID:15226823
- Ptprj: (TS20, RNA in situ) PMID:9823776; (TS19, RNA in situ) PMID:9823776
- Ptprm: (TS23, RNA in situ) PMID:21267068
- Ptprv: (TS13, RNA in situ) PMID:8951793
- Pttg1ip: (TS22, RNA in situ) PMID:12466854
- Pwp2: (TS22, RNA in situ) PMID:12466854
- Rab27b: (TS23, RNA in situ) PMID:21267068
- Rarb: (TS12, RNA in situ) PMID:1849812; (TS11, RNA in situ) PMID:1849812
- Rarg: (TS20, RNA in situ) PMID:2161730; (TS17, RNA in situ) PMID:2161730; 2 more
- Rasip1: (TS23, RNA in situ) PMID:21267068
- Rassf3: (TS23, RNA in situ) PMID:21267068
- Rbfox1: (TS14, immunohistochemistry) PMID:11471052
- Rbp1 (retinol binding protein 1, cellular): (TS11, RNA in situ) PMID:1849812
- Reln: (TS20, RNA in situ) PMID:9337136
- Ren2: (TS23, RNA in situ) PMID:21267068
- Rgs5: (TS23, RNA in situ) PMID:21267068
- Rhoj: (TS23, RNA in situ) PMID:21267068
- Rilpl1: (TS23, RNA in situ) PMID:21267068
- Ring1: (TS15, immunohistochemistry) PMID:11060235
- Ripply3: (TS22, RNA in situ) PMID:12466854
- Rnase4: (TS23, RNA in situ) PMID:21267068
- Rrm2: (TS23, RNA in situ) PMID:21267068
- Runx1: (TS24, knock-in reporter) PMID:11731260
- S100a4: (TS23, RNA in situ) PMID:21267068
- Sall1: (TS14, RNA in situ) PMID:16790473
- Sall4: (TS14, RNA in situ) PMID:16790473
- Samsn1 (SAM domain, SH3 domain and nuclear localization signals, 1): (TS22, RNA in situ) PMID:12466854
- Scaf4: (TS22, RNA in situ) PMID:12466854
- Scx (scleraxis scleraxis bHLH transcription factor): (TS23, RNA in situ) PMID:21267068
- Selenon: (TS13, RNA in situ) PMID:19698141
- Septin2: (TS23, RNA in situ) PMID:21267068
- Serpinb1a: (TS23, RNA in situ) PMID:21267068
- Serpinb2: (TS23, immunohistochemistry) PMID:8902998
- Serpinb6a: (TS23, RNA in situ) PMID:21267068
- Serpinf1: (TS23, RNA in situ) PMID:21267068
- Serpinh1: (TS20, RNA in situ) PMID:8944545
- Setd4: (TS22, RNA in situ) PMID:12466854
- Sgca: (TS21, RNA in situ) PMID:25091331; (TS20, RNA in situ) PMID:25091331
- Sgk1: (TS23, RNA in situ) PMID:21267068
- Sgpl1: (TS23, RNA in situ) PMID:21267068
- Sh3pxd2a: (TS23, RNA in situ) PMID:21267068
- Sh3rf3: (TS23, RNA in situ) PMID:21267068
- Sh3tc1: (TS23, RNA in situ) PMID:21267068
- She (src homology 2 domain-containing transforming protein E): (TS23, RNA in situ) PMID:21267068
- Shh: (TS13, RNA in situ) PMID:7720571; (TS13, RNA in situ) PMID:9847242; 1 more
- Shisa2: (TS20, RNA in situ) PMID:17481602
- Shisa3: (TS20, RNA in situ) PMID:17481602
- Six1: (TS12, RNA in situ) PMID:20471971; (TS12, immunohistochemistry) PMID:20471971; 1 more
- Skida1: (TS23, RNA in situ) PMID:21267068
- Slbp: (TS23, RNA in situ) PMID:21267068
- Slc16a3 (solute carrier family 16 (monocarboxylic acid transporters), member 3): (TS23, RNA in situ) PMID:21267068
- Slc19a1: (TS22, RNA in situ) PMID:12466854
- Slc24a3 (solute carrier family 24 (sodium/potassium/calcium exchanger), member 3): (TS23, RNA in situ) PMID:21267068
- Slc24a5: (TS23, RNA in situ) PMID:21267068
- Slc25a37: (TS23, RNA in situ) PMID:21267068
- Slc39a12: (TS23, RNA in situ) PMID:21267068
- Slc4a1: (TS23, RNA in situ) PMID:21267068
- Slc6a6: (TS23, RNA in situ) PMID:21267068
- Slc7a10: (TS23, RNA in situ) PMID:21267068
- Sln: (TS23, RNA in situ) PMID:21267068
- Slx9: (TS22, RNA in situ) PMID:12466854
- Smad5: (TS13, RNA in situ) PMID:10079220; (TS17, RNA in situ) PMID:10079220
- Smarca2: (TS23, RNA in situ) PMID:21267068
- Smarca4: (TS13, RNA in situ) PMID:7904967; (TS15, RNA in situ) PMID:7904967
- Smim11: (TS22, RNA in situ) PMID:12466854
- Smn1: (TS15, RNA in situ) PMID:19642194; (TS15, immunohistochemistry) PMID:19642194
- Snai1 (snail family zinc finger 1): (TS15, RNA in situ) PMID:1295727; (TS13, RNA in situ) PMID:1483390; 2 more
- Snai2: (TS18, immunohistochemistry) PMID:20147965; (TS16, immunohistochemistry) PMID:20147965
- Son: (TS22, RNA in situ) PMID:12466854
- Sorcs1: (TS23, RNA in situ) PMID:21267068
- Sorl1: (TS17, RNA in situ) PMID:9510025
- Sox2: (TS17, immunohistochemistry) PMID:30201686
- Sox4: (TS20, RNA in situ) PMID:9815146
- Sox9: (TS17, RNA in situ) PMID:8787755; (TS14, RNA in situ) PMID:16712836; 1 more
- Sp4: (TS22, RNA in situ) PMID:8660867; (TS21, RNA in situ) PMID:8660867
- Sp5: (TS13, RNA in situ) PMID:11231070; (TS12, RNA in situ) PMID:38873887
- Sparc: (TS24, immunohistochemistry) PMID:40544540
- Spatc1l: (TS22, RNA in situ) PMID:12466854
- Spry2: (TS12, RNA in situ) PMID:11960706
- Ssbp2: (TS23, RNA in situ) PMID:21267068
- St8sia4: (TS23, RNA in situ) PMID:21267068
- Stc2: (TS23, RNA in situ) PMID:21267068
- T: (TS13, knock-in reporter) PMID:23359409; (TS15, RNA in situ) PMID:9739106; 11 more
- Tal1: (TS12, RNA in situ) PMID:9028937
- Tbc1d24: (TS23, RNA in situ) PMID:21267068
- Tbx1: (TS13, RNA in situ) PMID:15652707; (TS17, RNA in situ) PMID:14975726
- Tbx15: (TS23, RNA in situ) PMID:21267068
- Tbx6: (TS13, immunohistochemistry) PMID:34256037; (TS17, immunohistochemistry) PMID:30201686
- Tcf19: (TS20, RNA in situ) PMID:23860123
- Tcf21: (TS17, RNA in situ) PMID:15329346
- Tead2: (TS23, RNA in situ) PMID:21267068
- Tfb2m: (TS23, RNA in situ) PMID:21267068
- Tgfb1: (TS15, immunohistochemistry) PMID:9724050; (TS23, immunohistochemistry) PMID:3320058; 1 more
- Tgfb2: (TS15, RNA in situ) PMID:7687212; (TS17, RNA in situ) PMID:7687212
- Tgfb3: (TS19, RNA in situ) PMID:1723948
- Tgfbi: (TS20, RNA in situ) PMID:10913330
- Tgfbr1: (TS19, immunohistochemistry) PMID:9879710; (TS20, immunohistochemistry) PMID:9879710; 4 more
- Tgfbr2: (TS21, immunohistochemistry) PMID:9879710; (TS15, immunohistochemistry) PMID:9879710; 5 more
- Tgfbr3: (TS23, RNA in situ) PMID:21267068
- Tgif1: (TS12, RNA in situ) PMID:16284942
- Thbs1: (TS23, RNA in situ) PMID:21267068
- Thbs3: (TS23, RNA in situ) PMID:21267068
- Timeless: (TS15, RNA in situ) PMID:10963667
- Tle1: (TS15, immunohistochemistry) PMID:20108349
- Tln1: (TS23, RNA in situ) PMID:21267068
- Tlx1: (TS17, RNA in situ) PMID:15329346
- Tmeff2: (TS23, RNA in situ) PMID:21267068
- Tmpo: (TS24, RNA in situ) PMID:15226823
- Tmprss15: (TS22, RNA in situ) PMID:12466854
- Tmprss3 (transmembrane protease, serine 3): (TS22, RNA in situ) PMID:12466854
- Tmsb10: (TS20, RNA in situ) PMID:8925915; (TS19, RNA in situ) PMID:8925915; 1 more
- Tpsab1: (TS26, RNA in situ) PMID:16777228
- Tpsb2: (TS23, RNA in situ) PMID:21267068
- Trem2: (TS23, RNA in situ) PMID:21267068
- Trim2: (TS23, RNA in situ) PMID:21267068
- Trpm2: (TS22, RNA in situ) PMID:12466854
- Tub (TUB bipartite transcription factor): (TS25, RNA in situ) PMID:9700199
- Tulp3: (TS17, knock-in reporter) PMID:11406614
- Twist1: (TS20, RNA in situ) PMID:8573722; (TS15, RNA in situ) PMID:16765933; 1 more
- Twsg1: (TS17, RNA in situ) PMID:15843411; (TS12, knock-in reporter) PMID:15843411; 2 more
- Tyms: (TS23, RNA in situ) PMID:21267068
- Ubash3a: (TS22, RNA in situ) PMID:12466854
- Unc45a: (TS23, RNA in situ) PMID:21267068
- Unc5b: (TS23, RNA in situ) PMID:21267068
- Urb1 (URB1 ribosome biogenesis 1 homolog (S. cerevisiae)): (TS22, RNA in situ) PMID:12466854
- Usp3: (TS11, RNA in situ) PMID:14613977; (TS14, RNA in situ) PMID:14613977
- Vangl2: (TS20, RNA in situ) PMID:16487141
- Vasn: (TS19, RNA in situ) PMID:22426063; (TS19, knock-in reporter) PMID:22426063
- Vcam1: (TS23, RNA in situ) PMID:8522070
- Vcan: (TS19, RNA in situ) PMID:9486530; (TS15, RNA in situ) PMID:9486530; 1 more
- Vegfa: (TS13, RNA in situ) PMID:7647376
- Vegfc: (TS19, RNA in situ) PMID:16678147; (TS17, RNA in situ) PMID:16678147
- Vim: (TS17, immunohistochemistry) PMID:30087825
- Vps26c: (TS22, RNA in situ) PMID:12466854
- Wnt2: (TS23, RNA in situ) PMID:21267068; (TS15, RNA in situ) PMID:2693041
- Wnt5b: (TS19, RNA in situ) PMID:18364260
- Wscd1: (TS23, RNA in situ) PMID:21267068
- Wt1: (TS15, RNA in situ) PMID:8382938; (TS16, RNA in situ) PMID:8382938; 2 more
- Xlr4c: (TS23, RNA in situ) PMID:21267068
- Yap1: (TS17, immunohistochemistry) PMID:19004856
- Ywhae: (TS17, RNA in situ) PMID:7750640; (TS20, RNA in situ) PMID:7750640
- Zc3h7a: (TS23, RNA in situ) PMID:21267068
- Zfp346: (TS23, RNA in situ) PMID:21267068
- Zfp36l1: (TS23, RNA in situ) PMID:21267068
- Zfp40: (TS13, RNA in situ) PMID:8432396
- Zfp64: (TS18, RNA in situ) PMID:18430783
- Zfp647: (TS23, RNA in situ) PMID:21267068
- Zfpm2: (TS15, RNA in situ) PMID:10330188
